GLYR1
Homo sapiens, miEAA, NPInter mature

microRNAs (27):
hsa-miR-1226-3p hsa-miR-1275 hsa-miR-1285-3p hsa-miR-16-2-3p hsa-miR-188-3p hsa-miR-195-3p hsa-miR-208a-3p hsa-miR-208b-3p hsa-miR-219a-2-3p hsa-miR-221-3p hsa-miR-3192-5p hsa-miR-3202 hsa-miR-335-3p hsa-miR-338-3p hsa-miR-370-3p hsa-miR-421 hsa-miR-4267 hsa-miR-4277 hsa-miR-499a-3p hsa-miR-505-3p hsa-miR-612 hsa-miR-641 hsa-miR-664a-3p hsa-miR-769-3p hsa-miR-873-5p
hsa-miR-877-3p hsa-miR-93-3p
